# pyrimidine nucleotide-sugar transmembrane transport

Organism: Sus scrofa
Source: Gene Ontology annotations
Aspect: biological process
Evidence codes: IEA electronic annotation

The process in which a pyrimidine nucleotide-sugar is transported across a membrane. Pyrimidine nucleotide-sugars are pyrimidine nucleotides in glycosidic linkage with a monosaccharide or monosaccharide derivative.

Genes annotated directly: involved in, IEA (6):
SLC35A4 SLC35A3 SLC35A1 SLC35D1 SLC35A2 SLC35A5

Further genes annotated to more specific terms (7):
SLC35D2, SLC35B4, Q15B89, SLC35G6, SLC35D3, SLC35B1, SLC35D4

Identifier: GO:0090481
Synonyms: pyrimidine nucleotide-sugar membrane transport
Parent terms: is a nucleotide-sugar transmembrane transport
Child terms with annotated genes: CMP-N-acetylneuraminate transmembrane transport (1); UDP-glucose transmembrane transport (2); UDP-glucuronate transmembrane transport (3); UDP-N-acetylgalactosamine transmembrane transport (3); UDP-xylose transmembrane transport (1); UDP-galactose transmembrane transport (2); UDP-N-acetylglucosamine transmembrane transport (6)
